# GO0016607 nuclear speck

Organism: Rattus norvegicus
Source: miEAA, miRWalk GO mature

microRNAs (2):
- rno-miR-1-3p
- rno-miR-183-5p
